Organism: Gallus gallus
Source: Gene Ontology annotations
Aspect: biological process
Evidence codes: IBA biological aspect of ancestor; IEA electronic annotation

Genes annotated directly (2):
- DOC2B (double C2 domain beta): involved in, IBA; IEA
- SYT9 (synaptotagmin IX): involved in, IEA

Genes annotated directly: involved in, IBA (9):
- SYT13 (synaptotagmin 13)
- SYT1 (synaptotagmin 1)
- RPH3A (rabphilin 3A)
- SYT8 (synaptotagmin 8)
- SYT4 (synaptotagmin 4)
- SYT7 (synaptotagmin VII)
- A0A8V1AB59
- RPH3AL (rabphilin 3A-like (without C2 domains))
- SYT11 (synaptotagmin 11)

GO term: calcium-dependent activation of synaptic vesicle fusion
The regulatory process by which increased cytosolic calcium levels lead to the the fusion of synaptic vesicles with the presynaptic active zone membrane by bringing primed synaptic vesicle membrane into contact with membrane presynaptic active zone membrane.
Identifier: GO:0099502
Parent terms: is a positive regulation of synaptic vesicle fusion to presynaptic active zone membrane; part of synaptic vesicle exocytosis
